Organism: Dictyostelium discoideum
Source: Gene Ontology annotations
Aspect: biological process
Evidence codes: IBA biological aspect of ancestor; IMP mutant phenotype

Genes annotated directly (3):
- DDB_G0289105 (two-pore calcium channel protein 2): acts upstream of or within, IMP PMID:41274452
- DDB_G0280947 (UPF0171 family protein): involved in, IBA
- DDB_G0279099 (DEP domain containing protein): involved in, IBA

Further genes annotated to more specific terms (4):
- wdr24 (WD40 repeat-containing protein)
- DDB_G0280527 (RapGAP/RanGAP domain-containing protein)
- DDB_G0279427 (sestrin-like protein)
- DDB_G0292124 (hypothetical protein)

GO term: positive regulation of autophagy
Any process that activates, maintains or increases the rate of autophagy. Autophagy is the process in which cells digest parts of their own cytoplasm.
Identifier: GO:0010508
Parent terms: is a positive regulation of catabolic process; is a regulation of autophagy
Regulates: positively regulates autophagy
Child terms with annotated genes: positive regulation of macroautophagy (4)
